negative regulation of gene expression, epigenetic
Sus scrofa, Gene Ontology annotations

An epigenetic process that silences gene expression at specific genomic regions through chromatin remodeling either by modifying higher order chromatin fiber structure, nucleosomal histones, or the cytosine DNA methylation.

Identifier: GO:0045814
Synonyms: down regulation of gene expression, epigenetic; down-regulation of gene expression, epigenetic; downregulation of gene expression, epigenetic
Parent terms: is a negative regulation of gene expression; is a epigenetic regulation of gene expression
Child terms with annotated genes: heterochromatin formation (102); negative regulation of gene expression via chromosomal CpG island methylation (9)
Aspect: biological process
Evidence codes: IBA biological aspect of ancestor; IEA electronic annotation

Genes annotated directly (5):
- MTF2 (metal response element binding transcription factor 2): involved in, IBA
- PHF1 (PHD finger protein 1): involved in, IBA
- PHF19 (PHD finger protein 19): involved in, IBA; IEA
- PPHLN1 (periphilin 1): involved in, IBA; IEA
- PPM1D (protein phosphatase, Mg2+/Mn2+ dependent 1D): involved in, IBA; IEA

Genes annotated directly: involved in, IEA (19):
- TFAP2C (transcription factor AP-2 gamma)
- PCID2 (PCI domain containing 2)
- CREBZF (CREB/ATF bZIP transcription factor)
- DNMT3L (DNA methyltransferase 3 like)
- TRIM37 (tripartite motif containing 37)
- SIRT6 (sirtuin 6)
- HEMK2 (HemK methyltransferase 2, ETF1 glutamine and histone H4 lysine)
- TASOR2 (transcription activation suppressor family member 2)
- MTA1 (metastasis associated 1)
- RIF1 (replication timing regulatory factor 1)
- HDAC6 (histone deacetylase 6)
- HDAC9 (histone deacetylase 9)
- SUV39H1 (SUV39H1 histone lysine methyltransferase)
- TASOR (transcription activation suppressor)
- MPHOSPH8 (M-phase phosphoprotein 8)
- SAMD7 (sterile alpha motif domain containing 7)
- MACROH2A2 (macroH2A.2 histone)
- CHEK1 (checkpoint kinase 1)
- SUV39H2 (SUV39H2 histone lysine methyltransferase)

Further genes annotated to more specific terms (97):
- TNRC18 (trinucleotide repeat containing 18)
- RB1 (RB transcriptional corepressor 1)
- LOC100522163 (putative protein ARB2BP)
- USP7 (ubiquitin specific peptidase 7)
- TDRD1 (tudor domain containing 1)
- HDAC3 (histone deacetylase 3)
- SETDB1 (SET domain bifurcated histone lysine methyltransferase 1)
- LMNA (lamin A/C)
- DOT1L (DOT1 like histone lysine methyltransferase)
- UBR2 (ubiquitin protein ligase E3 component n-recognin 2)
- H2AC21 (H2A clustered histone 21)
- DDX4 (DEAD-box helicase 4)
- LRIF1 (ligand dependent nuclear receptor interacting factor 1)
- TNP1 (transition protein 1)
- H2AL1Q (H2A.L variant histone 1Q)
- RRP8 (ribosomal RNA processing 8)
- JARID2 (jumonji and AT-rich interaction domain containing 2)
- TRIM28 (tripartite motif containing 28)
- CENPV (centromere protein V)
- YTHDC1 (YTH N6-methyladenosine RNA binding protein C1)
- RBM15B (RNA binding motif protein 15B)
- SIN3A (SIN3 transcription regulator family member A)
- ZNF304 (zinc finger protein 304)
- H2AZ2 (H2A.Z variant histone 2)
- C6H19orf84 (chromosome 6 C19orf84 homolog)
- SIRT2 (sirtuin 2)
- HDAC1 (histone deacetylase 1)
- ATRX (ATRX chromatin remodeler)
- CBX1 (chromobox 1)
- KMT5A (lysine methyltransferase 5A)
- TDRD9 (tudor domain containing 9)
- LOC102165761 (heterogeneous nuclear ribonucleoprotein U)
- A0A5G2QN49
- PIWIL2 (piwi like RNA-mediated gene silencing 2)
- A0A286ZL75
- RSF1 (remodeling and spacing factor 1)
- A0A8W4F948
- H2AC12 (H2A clustered histone 12)
- H2AZ1 (H2A.Z variant histone 1)
- DNMT3A (DNA methyltransferase 3 alpha)
- A0A287A1S9
- EHMT2 (euchromatic histone lysine methyltransferase 2)
- A0A8W4FQI9
- TDRD5 (tudor domain containing 5)
- SMCHD1 (structural maintenance of chromosomes flexible hinge domain containing 1)
- DAXX (death domain associated protein)
- CDYL (chromodomain Y like)
- H1-0 (H1.0 linker histone)
- HELLS (helicase, lymphoid specific)
- HDAC2 (histone deacetylase 2)
- SMARCA4 (SWI/SNF related, matrix associated, actin dependent regulator of chromatin, subfamily a, member 4)
- MBD1 (methyl-CpG binding domain protein 1)
- ARB2A (ARB2 cotranscriptional regulator A)
- H2AB2 (H2A.B variant histone 2)
- BEND3 (BEN domain containing 3)
- PIWIL1 (piwi like RNA-mediated gene silencing 1)
- ZNF512 (zinc finger protein 512)
- HAT1 (histone acetyltransferase 1)
- HMGA2 (high mobility group AT-hook 2)
- H2AC6 (H2A clustered histone 6)
- FKBP6 (FKBP prolyl isomerase family member 6 (inactive))
- MORC2 (MORC family CW-type zinc finger 2)
- UHRF1 (ubiquitin like with PHD and ring finger domains 1)
- H2AC1 (H2A clustered histone 1)
- H2AC18 (H2A clustered histone 18)
- RLIM (ring finger protein, LIM domain interacting)
- NRDE2 (NRDE-2, necessary for RNA interference, domain containing)
- SPOCD1 (SPOC domain containing 1)
- SMARCA1 (SWI/SNF related, matrix associated, actin dependent regulator of chromatin, subfamily a, member 1)
- SMARCAD1 (SWI/SNF-related, matrix-associated actin-dependent regulator of chromatin, subfamily a, containing DEAD/H box 1)
- H2AC25 (H2A clustered histone 25)
- LOC100624295 (histone H2A-Bbd type 1-like)
- SPTY2D1 (SPT2 chromatin protein domain containing 1)
- ZNFX1 (zinc finger NFX1-type containing 1)
- H2AC4 (H2A clustered histone 4)
- H2AC7 (H2A clustered histone 7)
- MECP2 (methyl-CpG binding protein 2)
- UHRF2 (ubiquitin like with PHD and ring finger domains 2)
- H2AC20 (H2A clustered histone 20)
- H2AX (H2A.X variant histone)
- LMNB1 (lamin B1)
- TDRD3 (tudor domain containing 3)
- MBD2 (methyl-CpG binding domain protein 2)
- DNMT1 (DNA methyltransferase 1)
- SMYD5 (SMYD family member 5)
- H2AJ (H2A.J histone)
- ATF7IP (activating transcription factor 7 interacting protein)
- ZNF445 (zinc finger protein 445)
- SMARCA5 (SWI/SNF related, matrix associated, actin dependent regulator of chromatin, subfamily a, member 5)
- MACROH2A1 (macroH2A.1 histone)
- G2E3 (G2/M-phase specific E3 ubiquitin protein ligase)
- BAHD1 (bromo adjacent homology domain containing 1)
- UBR5 (ubiquitin protein ligase E3 component n-recognin 5)
- SUZ12 (SUZ12 polycomb repressive complex 2 subunit)
- METTL3 (methyltransferase 3, N6-adenosine-methyltransferase complex catalytic subunit)
- H2AC14 (H2A clustered histone 14)
- MBD3 (methyl-CpG binding domain protein 3)
